PMC3470785-NIHMS377161-supplement-14.pdf-109-PDX1 PDX1
Homo sapiens, Enrichr library Rummagene transcription factors

Study: PMC3470785
Set type: gene sets mined from supplementary tables of open-access papers
Resource: https://rummagene.com/

Genes (41):
H4C1, H4C14, H3C15, SSX2B, H4C4, NTRK1, HUWE1, SSX9P, PDE3B, SOX14, H4C15, H4C5, EZR, H4C6, H4C16, SSX6P, SAA1, H3C14, SSX8P, SSX7, H4C13, FLNB, SSX5, H4C12, H4C2,
HOXA3, H3C13, SSX3, H4C11, H4C3, SSX4, PTP4A2, H4C9, SAA2, SSX4B, KCNA10, H4C8, SSX1, PCBP1, TRPC7, SSX2
